Organism: Pseudomonas aeruginosa PAO1
Source: Gene Ontology annotations
Aspect: molecular function
Evidence codes: IEA electronic annotation

Genes annotated directly (1):
- thiG: enables, IEA

GO term: thiazole synthase activity
Catalysis of the reaction: 1-deoxy-D-xylulose 5-phosphate + 2-iminoacetate + [sulfur-carrier protein ThiS]-C-terminal Gly-NH-CH2-C(O)SH = 2-[(2R,5Z)-2-carboxy-4-methylthiazol-5(2H)-ylidene]ethyl phosphate + [sulfur-carrier protein ThiS]-C-terminal Gly-Gly + 2 H+ + 2 H2O.
Identifier: GO:1990107
Synonyms: 1-deoxy-D-xylulose 5-phosphate:thiol sulfurtransferase activity
Parent terms: is a sulfurtransferase activity
